Mucor javanicus: curated Gene Ontology annotations
Source: UniProt-GOA
Evidence codes: EXP inferred from experiment; ISS sequence or structural similarity

extracellular region (cellular component, GO:0005576)
- Q92442 (Alpha-glucosidase): located in, ISS

alpha-1,4-glucosidase activity (molecular function, GO:0004558)
- Q92442: enables, EXP PMID:8830045
